# tricarboxylic acid cycle (GO:0006099)

Organism: Mus musculus
Source: miEAA, GO Annotations indirect mature

microRNAs (61):
mmu-miR-34b-5p mmu-miR-709 mmu-miR-338-3p mmu-miR-717 mmu-miR-1199-5p mmu-miR-129-1-3p mmu-miR-291a-3p mmu-miR-5125 mmu-miR-759 mmu-miR-674-5p mmu-miR-291a-5p mmu-miR-3085-3p mmu-miR-466l-3p mmu-miR-3082-5p mmu-miR-15a-5p mmu-miR-664-3p mmu-miR-541-5p mmu-miR-3110-5p mmu-miR-669m-3p mmu-miR-26a-5p mmu-miR-743a-3p mmu-miR-1896 mmu-miR-466e-3p mmu-miR-5127 mmu-miR-295-3p
mmu-miR-302d-3p mmu-miR-466d-3p mmu-miR-291b-5p mmu-miR-3064-5p mmu-miR-301b-3p mmu-miR-7b-5p mmu-miR-467f mmu-miR-302b-3p mmu-miR-294-3p mmu-miR-105 mmu-miR-124-3p mmu-miR-340-5p mmu-miR-302a-3p mmu-miR-129-2-3p mmu-miR-339-5p mmu-miR-466n-3p mmu-miR-363-5p mmu-miR-3097-3p mmu-miR-24-3p mmu-miR-425-5p mmu-miR-509-5p mmu-miR-297b-3p mmu-miR-150-5p mmu-miR-466a-3p mmu-miR-706
mmu-miR-1195 mmu-miR-10a-5p mmu-miR-10b-5p mmu-miR-126a-5p mmu-miR-122-5p mmu-miR-3089-5p mmu-miR-466g mmu-miR-467g mmu-miR-876-5p mmu-miR-3473d mmu-miR-298-5p
